Organism: Homo sapiens
Source: Human Phenotype Ontology gene annotations

Genes with this phenotype in their diseases (1):
- CRELD1 (CRELD disulfide isomerase 1): Jeffries-Lakhani neurodevelopmental syndrome (OMIM:620771, 1/18)

Phenotype: Chronic respiratory acidosis
Longstanding impairment in ventilation such that the partial pressure of carbon dioxide (PaCO2) is elevated above the upper limit of the reference range (more than 45 mm Hg), with a normal or near-normal pH secondary to renal compensation and an elevated serum bicarbonate levels (more than30 mEq/L).
Identifier: HP:0012466
Parent terms: is a Respiratory acidosis; is a Chronic acidosis
